# response to hydrostatic pressure

Organism: Gallus gallus
Source: Gene Ontology annotations
Aspect: biological process
Evidence codes: IEA electronic annotation

Any process that results in a change in state or activity of a cell or an organism (in terms of movement, secretion, enzyme production, gene expression, etc.) as a result of a hydrostatic pressure stimulus. Hydrostatic pressure is the force acting on an object in a system where the fluid is at rest (as opposed to moving). The weight of the fluid above the object creates pressure on it.

Genes annotated directly (1):
- ATP2B4 (ATPase plasma membrane Ca2+ transporting 4): involved in, IEA

Identifier: GO:0051599
Synonyms: response to static fluid pressure
Parent terms: is a response to stress; is a response to water
